negative regulation of translational frameshifting
Mus musculus, Gene Ontology annotations

Any process that stops, prevents or reduces the frequency, rate or extent of translational frameshifting.

Identifier: GO:2001125
Parent terms: is a negative regulation of translational elongation; is a regulation of translational frameshifting
Regulates: negatively regulates translational frameshifting
Aspect: biological process
Evidence codes: IBA biological aspect of ancestor; IEA electronic annotation; ISO sequence orthology; ISS sequence or structural similarity

Genes annotated directly (2):
- Rack1 (receptor for activated C kinase 1): involved in, IBA
- Shfl (shiftless antiviral inhibitor of ribosomal frameshifting): involved in, ISS; IEA; ISO
